Organism: Xenopus tropicalis
Source: Gene Ontology annotations
Aspect: cellular component
Evidence codes: IBA biological aspect of ancestor; ISS sequence or structural similarity

Genes annotated directly (7):
- bloc1s1 (biogenesis of lysosomal organelles complex 1 subunit 1): part of, ISS
- bloc1s2 (biogenesis of lysosomal organelles complex-1, subunit 2): part of, ISS; IBA
- borcs5 (BLOC-1 related complex subunit 5): part of, ISS; IBA
- borcs6 (BLOC-1 related complex subunit 6): part of, IBA
- borcs7 (BLOC-1 related complex subunit 7): part of, IBA
- borcs8 (BLOC-1 related complex subunit 8): part of, IBA
- kxd1 (KxDL motif containing 1): part of, ISS; IBA

GO term: BORC complex
A protein complex that is involved in positioning of the lysosome within the cytoplasm and which is composed of BLOC1S1, BLOC1S2, BORCS5, BORCS6, BORCS7, BORCS8, KXD1 and SNAPIN. The BORC complex recruits ARL8 at the cytosolic face of lysosomes and couples them to microtubule plus-end-directed kinesin motors.
Identifier: GO:0099078
Parent terms: is a intracellular protein-containing complex
